GO term: response to yeast
Species: Dictyostelium discoideum
Database: Gene Ontology annotations
Description: Any process that results in a change in state or activity of a cell or an organism (in terms of movement, secretion, enzyme production, gene expression, etc.) as a result of a stimulus from a yeast species.
Identifier: GO:0001878
Parent terms: is a response to fungus
Aspect: biological process
Evidence codes: IMP mutant phenotype

Genes annotated directly (4):
- atg1 (ULK family protein kinase): acts upstream of or within, IMP PMID:27818653
- atg6A (autophagy protein 6): acts upstream of or within, IMP PMID:27818653
- DDB_G0279183 (P-type ATPase): acts upstream of or within, IMP PMID:27818653
- kil1 (hypothetical protein): acts upstream of or within, IMP PMID:27818653
